Pwp1 (PWP1 homolog, endonuclein)
Mus musculus, TFLink, small- and large-scale evidence

Targets (1):
- Stat3 (signal transducer and activator of transcription 3)
